# PAG1

Organism: Homo sapiens
Source: miEAA, miRTarBase mature

microRNAs (67):
- hsa-miR-103a-3p
- hsa-miR-107
- hsa-miR-10b-3p
- hsa-miR-1245a
- hsa-miR-125a-3p
- hsa-miR-1303
- hsa-miR-1343-3p
- hsa-miR-138-1-3p
- hsa-miR-15a-5p
- hsa-miR-15b-5p
- hsa-miR-16-5p
- hsa-miR-195-5p
- hsa-miR-21-5p
- hsa-miR-2681-5p
- hsa-miR-3074-5p
- hsa-miR-3124-3p
- hsa-miR-329-3p
- hsa-miR-329-5p
- hsa-miR-362-3p
- hsa-miR-371a-5p
- hsa-miR-371b-5p
- hsa-miR-373-5p
- hsa-miR-378a-5p
- hsa-miR-3934-5p
- hsa-miR-3941
- hsa-miR-424-5p
- hsa-miR-4421
- hsa-miR-4422
- hsa-miR-4464
- hsa-miR-4539
- hsa-miR-4703-3p
- hsa-miR-4748
- hsa-miR-4789-5p
- hsa-miR-497-5p
- hsa-miR-498-5p
- hsa-miR-5003-5p
- hsa-miR-5010-3p
- hsa-miR-5087
- hsa-miR-512-5p
- hsa-miR-513b-5p
- hsa-miR-516a-3p
- hsa-miR-516b-3p
- hsa-miR-548ao-5p
- hsa-miR-548ax
- hsa-miR-556-3p
- hsa-miR-5585-5p
- hsa-miR-561-3p
- hsa-miR-5699-3p
- hsa-miR-574-5p
- hsa-miR-592
- hsa-miR-597-5p
- hsa-miR-603
- hsa-miR-616-5p
- hsa-miR-640
- hsa-miR-6513-3p
- hsa-miR-668-3p
- hsa-miR-6783-3p
- hsa-miR-6790-3p
- hsa-miR-6821-3p
- hsa-miR-6831-3p
- hsa-miR-6835-3p
- hsa-miR-6838-5p
- hsa-miR-6867-5p
- hsa-miR-7162-5p
- hsa-miR-764
- hsa-miR-8079
- hsa-miR-8485
